# zetomipzomib

Organism: Homo sapiens
Source: Probes & Drugs

Targets (6):
- PSMB5 (proteasome 20S subunit beta 5): inhibitor; biochemical pActivity 6.16; cellular pActivity 6.16
- PSMB10 (proteasome 20S subunit beta 10): biochemical pActivity 9.88; cellular pActivity 6.21
- PSMB1 (proteasome 20S subunit beta 1): biochemical pActivity 6.37
- PSMB9 (proteasome 20S subunit beta 9): inhibitor; biochemical pActivity 6.88; cellular pActivity 6.88
- PSMB2 (proteasome 20S subunit beta 2): inhibitor; biochemical pActivity 6.22; cellular pActivity 6.22
- PSMB8 (proteasome 20S subunit beta 8): inhibitor; biochemical pActivity 7.41; cellular pActivity 7.41
